Organism: Caenorhabditis elegans
Source: Gene Ontology annotations
Aspect: molecular function
Evidence codes: IDA direct assay; IMP mutant phenotype; NAS non-traceable author statement

Genes annotated directly (5):
- nfya-1 (Nuclear transcription factor Y subunit nfya-1): enables, IMP PMID:17574230
- nfya-2 (Nuclear transcription factor Y subunit nfya-2): enables, IMP PMID:17574230
- nfyb-1 (Nuclear transcription factor Y subunit nfyb-1): enables, IMP PMID:17574230
- nfyc-1 (Nuclear transcription factor Y subunit nfyc-1): enables, IMP PMID:17574230
- tbx-2 (T-box protein 2): enables, IDA PMID:25873636

Complexes and other annotated entities (2):
- CCAAT-binding factor complex, nfya-1 variant: enables, NAS PMID:17574230
- CCAAT-binding factor complex, nfya-2 variant: enables, NAS PMID:17574230

Further genes annotated to more specific terms (11):
blmp-1, ccct-1, egl-46, lin-14, nhr-66, pag-3, T26A8.4, zfp-3, zgpa-1, ztf-27, ztf-3

GO term: DNA-binding transcription repressor activity
A DNA-binding transcription factor activity that represses or decreases the transcription of specific gene sets.
Identifier: GO:0001217
Parent terms: is a DNA-binding transcription factor activity
Child terms with annotated genes: DNA-binding transcription repressor activity, RNA polymerase II-specific (11)
